RPRD1B (Homo sapiens): relations recorded in curated interaction databases

RPRD1B interacts with AAGAB (IntAct) [PMID 28877994]; AAK1 (IntAct) [PMID 28877994]; AARSD1 (BioGRID) [PMID 22863883]; AASDHPPT (IntAct) [PMID 28877994]; ABCE1 (BioGRID) [PMID 25659154]; ABLIM1 (IntAct) [PMID 28877994]; ACAA1 (IntAct) [PMID 28877994]; ACAT1 (IntAct) [PMID 28877994]; ACLY (IntAct) [PMID 28877994]; ACTC1 (IntAct) [PMID 28877994]; ACTG1 (IntAct) [PMID 28877994]; ACTL6A (IntAct/BioGRID) [PMID 26186194, 28514442, 33961781]; ACTL8 (IntAct) [PMID 28877994]; ACTN1 (IntAct) [PMID 28877994]; ACTN4 (IntAct) [PMID 28877994]; ACTR1A (IntAct) [PMID 28877994]; ACTR2 (IntAct/BioGRID) [PMID 22863883, 28877994]; ACTR3 (IntAct/BioGRID) [PMID 22863883, 28877994]; ADA (IntAct) [PMID 28877994]; ADD1 (IntAct) [PMID 28877994]; ADD3 (IntAct) [PMID 28877994]; ADRM1 (IntAct) [PMID 28877994]; AGO2 (IntAct) [PMID 28877994]; AHCY (IntAct) [PMID 28877994]; AHNAK (IntAct) [PMID 28877994].
RPRD1B interacts with AHSA1 (IntAct) [PMID 28877994]; AIMP1 (IntAct) [PMID 28877994]; AIMP2 (IntAct) [PMID 28877994]; ALAD (BioGRID) [PMID 22863883]; ALDOA (IntAct) [PMID 28877994]; ALPG (IntAct) [PMID 28877994]; ALPI (IntAct) [PMID 28877994]; ANLN (BioGRID) [PMID 33961781]; ANXA2 (IntAct) [PMID 28877994]; ANXA5 (IntAct/BioGRID) [PMID 24981860]; ANXA7 (IntAct) [PMID 28877994]; AP1B1 (IntAct) [PMID 28877994]; AP1G1 (IntAct) [PMID 28877994]; AP1M1 (IntAct) [PMID 28877994]; AP1M2 (IntAct) [PMID 28877994]; AP2A1 (IntAct) [PMID 28877994]; AP2A2 (IntAct) [PMID 28877994]; AP2B1 (IntAct) [PMID 28877994]; AP2M1 (IntAct) [PMID 28877994]; APOBEC3F (IntAct) [PMID 28877994]; APOE (IntAct) [PMID 28877994]; APPL1 (BioGRID) [PMID 35831314]; AR (BioGRID) [PMID 35785414]; ARFGAP1 (IntAct) [PMID 28877994]; ARHGAP1 (BioGRID) [PMID 35831314].
RPRD1B interacts with ARID1B (IntAct/BioGRID) [PMID 24981860]; ARPC1A (IntAct) [PMID 28877994]; ARPC1B (IntAct) [PMID 28877994]; ARPC2 (IntAct) [PMID 28877994]; ARPC4 (BioGRID) [PMID 22863883]; ASB6 (IntAct/BioGRID) [PMID 28514442, 33961781]; ASH2L (IntAct) [PMID 28877994]; ATF1 (BioGRID) [PMID 35271311]; ATP1A1 (IntAct) [PMID 28877994]; ATP1B3 (IntAct) [PMID 28877994]; ATP6AP1 (IntAct) [PMID 28877994]; ATP6V0A1 (IntAct) [PMID 28877994]; ATP6V0D1 (IntAct) [PMID 28877994]; ATP6V1A (IntAct) [PMID 28877994]; ATP6V1B2 (BioGRID) [PMID 26344197]; ATP6V1C1 (IntAct) [PMID 28877994]; ATXN2L (IntAct) [PMID 28877994]; AURKA (IntAct) [PMID 28877994]; BAG1 (BioGRID) [PMID 22863883]; BAG2 (BioGRID) [PMID 33961781]; BAG5 (IntAct) [PMID 28877994]; BASP1 (IntAct/BioGRID) [PMID 24981860, 28877994]; BCL7A (BioGRID) [PMID 24981860]; BCL7B (BioGRID) [PMID 24981860]; BIN1 (IntAct) [PMID 28877994].
RPRD1B interacts with BIN3 (IntAct/BioGRID) [PMID 32296183]; BIRC3 (BioGRID) [PMID 30948266]; BMP2K (IntAct) [PMID 28877994]; BOD1L1 (IntAct) [PMID 28877994]; BRCA1 (BioGRID) [PMID 22990118]; BRD4 (BioGRID) [PMID 32416067, 35987950]; BST2 (IntAct) [PMID 28877994]; BTRC (BioGRID) [PMID 36199071]; BUB3 (IntAct) [PMID 28877994]; BZW1 (IntAct) [PMID 28877994]; C10orf88 (IntAct) [PMID 28877994]; C1QBP (IntAct) [PMID 28877994]; C1orf198 (IntAct) [PMID 28877994]; C1orf35 (IntAct) [PMID 28877994]; CADM1 (IntAct) [PMID 28877994]; CALCOCO1 (IntAct) [PMID 28877994]; CALCOCO2 (IntAct/BioGRID) [PMID 28877994, 33545068]; CALD1 (IntAct) [PMID 28877994]; CALM1 (BioGRID) [PMID 24981860]; CALM2 (BioGRID) [PMID 24981860]; CALM3 (BioGRID) [PMID 24981860]; CALR (IntAct/BioGRID) [PMID 24981860, 28877994]; CALU (BioGRID) [PMID 22863883]; CAPRIN1 (IntAct) [PMID 28877994]; CAPZA1 (IntAct) [PMID 28877994].
RPRD1B interacts with CAPZA2 (IntAct) [PMID 28877994]; CASK (IntAct) [PMID 28877994]; CCAR2 (IntAct) [PMID 28877994]; CCNF (BioGRID) [PMID 36114006]; CCNY (IntAct) [PMID 28877994]; CCT3 (IntAct/BioGRID) [PMID 28877994, 35831314]; CCT5 (IntAct) [PMID 28877994]; CCT6A (IntAct) [PMID 28877994]; CCT8 (IntAct) [PMID 28877994]; CD2AP (IntAct) [PMID 28877994]; CD55 (IntAct) [PMID 28877994]; CDCA3 (IntAct) [PMID 28877994]; CDCA8 (IntAct/BioGRID) [PMID 32296183]; CDH1 (IntAct) [PMID 28877994]; CEBPA (IntAct) [PMID 28877994]; CENPM (BioGRID) [PMID 33961781]; CEP170P1 (IntAct/BioGRID) [PMID 26496610]; CFL1 (IntAct) [PMID 28877994]; CFTR (IntAct) [PMID 29924966, 36012204]; CGN (IntAct) [PMID 28877994]; CHMP4B (IntAct) [PMID 28877994]; CHORDC1 (IntAct) [PMID 28877994]; CIAO1 (IntAct) [PMID 28877994]; CIAPIN1 (IntAct) [PMID 28877994]; CIT (BioGRID) [PMID 31586073].
RPRD1B interacts with CKAP4 (IntAct) [PMID 28877994]; CKB (IntAct) [PMID 28877994]; CLDND1 (IntAct) [PMID 28877994]; CLINT1 (IntAct) [PMID 28877994]; CLNS1A (IntAct) [PMID 28877994]; CLTA (IntAct) [PMID 28877994]; CLTB (IntAct) [PMID 28877994]; CLTC (IntAct) [PMID 28877994]; CLU (IntAct) [PMID 28877994]; CMAS (IntAct) [PMID 28877994]; CNN2 (IntAct) [PMID 28877994]; CNN3 (IntAct) [PMID 28877994]; CNP (IntAct) [PMID 28877994]; CNTN4 (IntAct) [PMID 28877994]; COBL (IntAct) [PMID 28877994]; COBLL1 (IntAct) [PMID 28877994]; COPG1 (IntAct) [PMID 28877994]; COPS3 (IntAct) [PMID 28877994]; COPS4 (IntAct) [PMID 28877994]; CORO1B (IntAct) [PMID 28877994]; CORO1C (IntAct) [PMID 28877994]; CPNE1 (IntAct) [PMID 28877994]; CPSF3 (IntAct) [PMID 28877994]; CPSF6 (BioGRID) [PMID 35271311]; CRACD (IntAct) [PMID 28877994].
RPRD1B interacts with CRCP (BioGRID) [PMID 24981860]; CRKL (IntAct) [PMID 28877994]; CSNK1A1 (IntAct) [PMID 28877994]; CSNK1D (IntAct) [PMID 28877994]; CSNK1G3 (IntAct) [PMID 28877994]; CSNK2A1 (IntAct) [PMID 28877994]; CTDP1 (IntAct/BioGRID) [PMID 26186194, 28514442, 33961781]; CTNNA1 (IntAct) [PMID 28877994]; CTNNB1 (IntAct) [PMID 28877994]; CTNND1 (IntAct) [PMID 28877994]; CTTN (IntAct) [PMID 28877994]; CUL1 (BioGRID) [PMID 35831314]; CXADR (IntAct) [PMID 28877994]; CXCL14 (BioGRID) [PMID 33961781]; CXXC1 (IntAct) [PMID 28877994]; DAB2 (IntAct) [PMID 28877994]; DBN1 (IntAct) [PMID 28877994]; DCAF7 (IntAct) [PMID 28877994]; DCP1A (IntAct) [PMID 28877994]; DCP1B (IntAct) [PMID 28877994]; DCPS (BioGRID) [PMID 29478914]; DCUN1D3 (IntAct) [PMID 28877994]; DDIT4L (IntAct/BioGRID) [PMID 32296183]; DDX1 (IntAct) [PMID 28877994]; DDX17 (IntAct) [PMID 28877994].
RPRD1B interacts with DDX20 (IntAct) [PMID 28877994]; DDX21 (IntAct) [PMID 28877994]; DDX3X (IntAct) [PMID 28877994]; DDX41 (IntAct) [PMID 28877994]; DDX42 (IntAct) [PMID 28877994]; DDX5 (IntAct) [PMID 28877994]; DDX6 (IntAct) [PMID 28877994]; DENND1A (IntAct) [PMID 28877994]; DHCR7 (IntAct) [PMID 28877994]; DHPS (IntAct) [PMID 28877994]; DHX15 (IntAct) [PMID 28877994]; DICER1 (IntAct) [PMID 28877994]; DLG1 (IntAct) [PMID 28877994]; DLST (IntAct) [PMID 28877994]; DNAAF10 (BioGRID) [PMID 24981860]; DNAJA1 (IntAct) [PMID 28877994]; DNAJA2 (IntAct) [PMID 28877994]; DNAJA3 (IntAct) [PMID 28877994]; DNAJB1 (IntAct) [PMID 28877994]; DNAJB11 (IntAct) [PMID 28877994]; DNAJB12 (IntAct) [PMID 28877994]; DNAJB2 (IntAct) [PMID 28877994]; DNAJC12 (BioGRID) [PMID 33961781]; DNMBP (IntAct) [PMID 28877994]; DPF2 (IntAct/BioGRID) [PMID 24981860].
RPRD1B interacts with DPP4 (IntAct) [PMID 28877994]; DPP9 (BioGRID) [PMID 22863883]; DRG1 (IntAct) [PMID 28877994]; DSG2 (IntAct) [PMID 28877994]; DSP (IntAct) [PMID 28877994]; DUS3L (BioGRID) [PMID 22863883]; EDC3 (IntAct) [PMID 28877994]; EDC4 (IntAct) [PMID 28877994]; EEF1A1 (IntAct) [PMID 28877994]; EEF1D (IntAct) [PMID 28877994]; EEF1G (IntAct) [PMID 28877994]; EEF2 (IntAct) [PMID 28877994]; EFL1 (BioGRID) [PMID 22863883, 35831314]; EHD1 (IntAct) [PMID 28877994]; EIF2S1 (IntAct) [PMID 28877994]; EIF3A (IntAct) [PMID 28877994]; EIF3B (IntAct) [PMID 28877994]; EIF3D (IntAct) [PMID 28877994]; EIF3G (IntAct) [PMID 28877994]; EIF3H (IntAct) [PMID 28877994]; EIF3I (IntAct) [PMID 28877994]; EIF3J (IntAct) [PMID 28877994]; EIF3M (IntAct) [PMID 28877994]; EIF4A1 (IntAct) [PMID 28877994]; EIF4A3 (IntAct) [PMID 28877994].
RPRD1B interacts with EIF4B (IntAct) [PMID 28877994]; EIF4ENIF1 (IntAct/BioGRID) [PMID 28877994, 34133714]; ELAVL1 (IntAct) [PMID 28877994]; EMD (IntAct) [PMID 28877994]; EML4 (IntAct) [PMID 28877994]; EMP2 (IntAct) [PMID 28877994]; EP300 (BioGRID) [PMID 33531691]; EPAS1 (IntAct/BioGRID) [PMID 24981860]; EPB41L1 (IntAct) [PMID 28877994]; EPB41L2 (IntAct) [PMID 28877994]; EPB41L5 (IntAct) [PMID 28877994]; EPCAM (IntAct) [PMID 28877994]; EPN1 (IntAct) [PMID 28877994]; EPN3 (IntAct) [PMID 28877994]; EPRS1 (IntAct) [PMID 28877994]; EPS15 (IntAct) [PMID 28877994]; EPS15L1 (IntAct) [PMID 28877994]; EPS8L2 (IntAct) [PMID 28877994]; EPSTI1 (IntAct) [PMID 28877994]; ERAL1 (IntAct) [PMID 28877994]; ERLIN1 (IntAct) [PMID 28877994]; ERLIN2 (IntAct) [PMID 28877994]; ERP44 (IntAct) [PMID 28877994]; ESR2 (BioGRID) [PMID 29509190]; EWSR1 (BioGRID) [PMID 24999758].
RPRD1B interacts with EXOSC7 (IntAct) [PMID 28877994]; EXOSC8 (IntAct) [PMID 28877994]; EZR (IntAct) [PMID 28877994]; FAM221A (IntAct) [PMID 28877994]; FAM9B (BioGRID) [PMID 33961781]; FARP1 (IntAct) [PMID 28877994]; FASN (IntAct) [PMID 28877994]; FBXO22 (IntAct) [PMID 28877994]; FCHO2 (IntAct) [PMID 28877994]; FDFT1 (IntAct) [PMID 28877994]; FGB (IntAct/BioGRID) [PMID 28514442, 33961781]; FH (IntAct) [PMID 28877994]; FHIP1B (IntAct) [PMID 34882091]; FKBP6 (BioGRID) [PMID 33961781]; FLII (IntAct) [PMID 28877994]; FLNA (IntAct) [PMID 28877994]; FLOT1 (IntAct) [PMID 28877994]; FLOT2 (IntAct) [PMID 28877994]; FMNL2 (IntAct) [PMID 28877994]; FMR1 (IntAct) [PMID 28877994]; FN3K (IntAct) [PMID 28877994]; FOLR1 (IntAct) [PMID 28877994]; FUBP1 (BioGRID) [PMID 22863883]; FUS (IntAct/BioGRID) [PMID 28877994, 35271311]; FXR1 (IntAct) [PMID 28877994].
RPRD1B interacts with G3BP1 (IntAct) [PMID 28877994]; G3BP2 (IntAct) [PMID 28877994]; GAK (IntAct) [PMID 28877994]; GANAB (IntAct) [PMID 28877994]; GAPDH (IntAct) [PMID 28877994]; GDI2 (IntAct) [PMID 28877994]; GEMIN2 (IntAct) [PMID 28877994]; GEMIN4 (IntAct) [PMID 28877994]; GEMIN5 (IntAct) [PMID 28877994]; GEMIN8 (IntAct) [PMID 28877994]; GGH (IntAct) [PMID 28877994]; GIPC1 (IntAct) [PMID 28877994]; GJA1 (IntAct) [PMID 28877994]; GLDC (IntAct) [PMID 28877994]; GLG1 (IntAct) [PMID 28877994]; GLRX3 (IntAct) [PMID 28877994]; GNA11 (IntAct) [PMID 28877994]; GNA13 (IntAct) [PMID 28877994]; GNAI2 (IntAct) [PMID 28877994]; GNAI3 (IntAct) [PMID 28877994]; GNAQ (IntAct) [PMID 28877994]; GNAS (IntAct) [PMID 28877994]; GNB1 (IntAct) [PMID 28877994]; GNB2 (IntAct) [PMID 28877994]; GNPDA1 (IntAct) [PMID 28877994].
RPRD1B interacts with GPC1 (IntAct) [PMID 28877994]; GPC3 (IntAct) [PMID 28877994]; GPN1 (IntAct/BioGRID) [PMID 24981860, 28514442, 33961781]; GPN3 (IntAct/BioGRID) [PMID 26186194, 28514442, 33961781]; GPRC5A (IntAct) [PMID 28877994]; GPRC5C (IntAct) [PMID 28877994]; GRPEL1 (BioGRID) [PMID 22863883]; GSK3B (BioGRID) [PMID 30711629]; GSN (IntAct) [PMID 28877994]; GSX1 (BioGRID) [PMID 33961781]; GTF2I (IntAct) [PMID 28877994]; GULP1 (IntAct) [PMID 28877994]; H1-2 (IntAct) [PMID 28877994]; H1-5 (IntAct) [PMID 28877994]; H2BC21 (BioGRID) [PMID 35271311]; H2BC3 (BioGRID) [PMID 27248496]; H4C1 (BioGRID) [PMID 27248496, 30804502]; H4C11 (BioGRID) [PMID 27248496, 30804502]; H4C12 (BioGRID) [PMID 27248496, 30804502]; H4C13 (BioGRID) [PMID 27248496, 30804502]; H4C14 (BioGRID) [PMID 27248496, 30804502]; H4C15 (BioGRID) [PMID 27248496, 30804502]; H4C16 (BioGRID) [PMID 27248496, 30804502]; H4C2 (BioGRID) [PMID 27248496, 30804502]; H4C3 (BioGRID) [PMID 27248496, 30804502].
RPRD1B interacts with H4C4 (BioGRID) [PMID 27248496, 30804502]; H4C5 (BioGRID) [PMID 27248496, 30804502]; H4C6 (BioGRID) [PMID 27248496, 30804502]; H4C8 (BioGRID) [PMID 27248496, 30804502]; H4C9 (BioGRID) [PMID 27248496, 30804502]; HADHA (IntAct) [PMID 28877994]; HADHB (IntAct) [PMID 28877994]; HCFC1 (IntAct) [PMID 28877994]; HDLBP (IntAct) [PMID 28877994]; HELZ (IntAct) [PMID 28877994]; HEXA (BioGRID) [PMID 35831314]; HIP1 (IntAct) [PMID 28877994]; HLA-A (IntAct) [PMID 28877994]; HMG20A (IntAct/BioGRID) [PMID 32296183]; HMGB3 (BioGRID) [PMID 34133714]; HNF4A (BIND) [PMID 14988562]; HNRNPA0 (IntAct) [PMID 28877994]; HNRNPA1 (IntAct) [PMID 28877994]; HNRNPA2B1 (IntAct) [PMID 28877994]; HNRNPA3 (IntAct) [PMID 28877994]; HNRNPAB (IntAct) [PMID 28877994]; HNRNPC (IntAct) [PMID 28877994]; HNRNPD (IntAct) [PMID 28877994]; HNRNPDL (IntAct) [PMID 28877994]; HNRNPF (IntAct) [PMID 28877994].
RPRD1B interacts with HNRNPH3 (IntAct/BioGRID) [PMID 28877994, 35831314]; HNRNPK (IntAct) [PMID 28877994]; HNRNPL (IntAct) [PMID 28877994]; HNRNPM (IntAct) [PMID 28877994]; HOXC4 (IntAct/BioGRID) [PMID 32296183]; HOXC5 (BioGRID) [PMID 33961781]; HSD17B4 (IntAct) [PMID 28877994]; HSDL2 (IntAct) [PMID 28877994]; HSP90AA1 (IntAct) [PMID 28877994]; HSP90AB1 (IntAct) [PMID 28877994]; HSP90B1 (IntAct) [PMID 28877994]; HSPA1A (IntAct/BioGRID) [PMID 28877994, 32687490]; HSPA1B (IntAct/BioGRID) [PMID 28877994, 32687490]; HSPA5 (IntAct) [PMID 28877994]; HSPA7 (BioGRID) [PMID 32687490]; HSPA8 (IntAct) [PMID 28877994]; HSPA9 (IntAct) [PMID 28877994]; HSPBP1 (IntAct) [PMID 28877994]; HSPD1 (IntAct) [PMID 28877994]; HSPH1 (IntAct) [PMID 28877994]; HUWE1 (BioGRID) [PMID 25147182]; HYCC1 (IntAct) [PMID 28877994]; IARS1 (IntAct) [PMID 28877994]; IDH1 (IntAct) [PMID 28877994]; IGF2BP1 (IntAct) [PMID 28877994].
RPRD1B interacts with IGF2BP2 (IntAct) [PMID 28877994]; IGF2BP3 (IntAct) [PMID 28877994]; ILF2 (IntAct) [PMID 28877994]; INPP5A (IntAct) [PMID 28877994]; IQGAP1 (IntAct) [PMID 28877994]; ITM2B (IntAct) [PMID 28877994]; JUP (IntAct) [PMID 28877994]; KCTD3 (IntAct) [PMID 28877994]; KHDRBS1 (IntAct) [PMID 28877994]; KHSRP (IntAct) [PMID 28877994]; KIF5B (IntAct) [PMID 28877994]; KIN (IntAct) [PMID 28877994]; KLHL20 (IntAct/BioGRID) [PMID 28514442, 33961781]; KPNA1 (IntAct) [PMID 28877994]; KPNA3 (IntAct) [PMID 28877994]; KPNB1 (IntAct/BioGRID) [PMID 26344197, 28877994]; KXD1 (BioGRID) [PMID 33961781]; LACTB (IntAct) [PMID 28877994]; LAD1 (IntAct) [PMID 28877994]; LARP1 (IntAct) [PMID 28877994]; LASP1 (IntAct) [PMID 28877994]; LDHA (IntAct) [PMID 28877994]; LDHB (IntAct) [PMID 28877994]; LGALS8 (IntAct) [PMID 28877994]; LIG3 (BioGRID) [PMID 35831314].
RPRD1B interacts with LIMA1 (IntAct) [PMID 28877994]; LIMCH1 (IntAct) [PMID 28877994]; LIN28A (IntAct) [PMID 34816099]; LMNA (IntAct) [PMID 28877994]; LMNB1 (IntAct) [PMID 28877994]; LMO2 (IntAct/BioGRID) [PMID 28514442, 33961781]; LMO7 (IntAct) [PMID 28877994]; LONP1 (BioGRID) [PMID 35831314]; LPP (BioGRID) [PMID 22863883]; LRPAP1 (IntAct) [PMID 28877994]; LRPPRC (IntAct) [PMID 28877994]; LRRC59 (IntAct) [PMID 28877994]; LSM11 (IntAct) [PMID 28877994]; LSM14A (IntAct) [PMID 28877994]; LUZP1 (IntAct) [PMID 28877994]; MALSU1 (IntAct) [PMID 28877994]; MAP4 (IntAct) [PMID 28877994]; MAP7D2 (IntAct) [PMID 28877994]; MAPK1 (IntAct/BioGRID) [PMID 28877994, 35831314]; MAPK14 (IntAct) [PMID 28877994]; MARCKS (IntAct/BioGRID) [PMID 24981860, 28877994]; MARCKSL1 (IntAct) [PMID 28877994]; MATR3 (IntAct) [PMID 28877994]; MCM3 (IntAct) [PMID 28877994]; MCM5 (IntAct) [PMID 28877994].
RPRD1B interacts with MDH1 (IntAct) [PMID 28877994]; MDH2 (IntAct) [PMID 28877994]; MED10 (BioGRID) [PMID 24981860]; MED4 (IntAct) [PMID 28877994]; MFGE8 (IntAct) [PMID 28877994]; MICALL1 (IntAct) [PMID 28877994]; MISP (IntAct) [PMID 28877994]; MOCOS (IntAct) [PMID 28877994]; MORF4L1 (BioGRID) [PMID 35831314]; MOV10 (IntAct) [PMID 28877994]; MPRIP (IntAct) [PMID 28877994]; MSI2 (IntAct) [PMID 28877994]; MTUS1 (IntAct) [PMID 28877994]; MTUS2 (IntAct) [PMID 28877994]; MVP (IntAct) [PMID 28877994]; MYC (BioGRID) [PMID 36424410]; MYH9 (IntAct) [PMID 28877994]; MYL12B (IntAct) [PMID 28877994]; MYL6 (IntAct) [PMID 28877994]; MYO18A (IntAct) [PMID 28877994]; MYO1B (IntAct) [PMID 28877994]; MYO1D (IntAct) [PMID 28877994]; MYO6 (IntAct/BioGRID) [PMID 28877994, 35831314]; MYOF (IntAct) [PMID 28877994]; MYZAP (BioGRID) [PMID 24981860, 26186194, 28514442, 33961781].
RPRD1B interacts with NACA (IntAct) [PMID 28877994]; NAGK (IntAct) [PMID 28877994]; NAP1L1 (IntAct) [PMID 28877994]; NAPA (IntAct) [PMID 28877994]; NAPG (IntAct) [PMID 28877994]; NCBP1 (IntAct) [PMID 28877994]; NCL (IntAct) [PMID 28877994]; NDE1 (IntAct) [PMID 28877994]; NDUFS2 (IntAct) [PMID 28877994]; NECAP1 (IntAct) [PMID 28877994]; NEDD4 (IntAct/BioGRID) [PMID 24981860]; NEFM (IntAct/BioGRID) [PMID 26496610]; NHERF2 (IntAct) [PMID 28877994]; NIF3L1 (BioGRID) [PMID 22863883]; NMRAL1 (BioGRID) [PMID 31796584]; NPLOC4 (BioGRID) [PMID 22863883]; NPM1 (IntAct) [PMID 28877994]; NR3C1 (BioGRID) [PMID 31182584]; NSF (IntAct) [PMID 28877994]; NSUN2 (BioGRID) [PMID 35831314]; NUDC (IntAct/BioGRID) [PMID 28877994, 35831314]; NUFIP2 (IntAct) [PMID 28877994]; NUMB (IntAct) [PMID 28877994]; NUPR1 (BioGRID) [PMID 32780723]; NUTF2 (IntAct/BioGRID) [PMID 32296183].
RPRD1B interacts with NWD1 (IntAct) [PMID 28877994]; OAS1 (IntAct) [PMID 28877994]; OAT (IntAct) [PMID 28877994]; OCLN (IntAct) [PMID 28877994]; OCRL (IntAct) [PMID 28877994]; OGT (IntAct/BioGRID) [PMID 22863883, 28877994]; OLA1 (IntAct) [PMID 28877994]; OR4K3 (BioGRID) [PMID 33961781]; OSBPL8 (IntAct) [PMID 28877994]; OSGEP (BioGRID) [PMID 22863883]; P4HB (IntAct) [PMID 28877994]; PA2G4 (IntAct) [PMID 28877994]; PABPC1 (IntAct) [PMID 28877994]; PACSIN2 (IntAct) [PMID 28877994]; PAICS (IntAct) [PMID 28877994]; PALM (IntAct) [PMID 28877994]; PALM2AKAP2 (IntAct) [PMID 28877994]; PALM3 (IntAct) [PMID 28877994]; PALS1 (IntAct) [PMID 28877994]; PATL1 (IntAct) [PMID 28877994]; PAWR (IntAct) [PMID 28877994]; PBXIP1 (IntAct) [PMID 28877994]; PCBP1 (IntAct) [PMID 28877994]; PCBP2 (IntAct) [PMID 28877994]; PCNA (IntAct) [PMID 28877994].
RPRD1B interacts with PCYT1A (IntAct) [PMID 28877994]; PDHA1 (IntAct) [PMID 28877994]; PDIA4 (BioGRID) [PMID 24981860]; PDLIM1 (IntAct) [PMID 28877994]; PDLIM2 (IntAct) [PMID 28877994]; PDRG1 (BioGRID) [PMID 24981860, 33961781]; PFDN2 (BioGRID) [PMID 24981860]; PFDN5 (BioGRID) [PMID 22863883]; PFDN6 (IntAct/BioGRID) [PMID 32296183]; PFN1 (BioGRID) [PMID 24981860]; PGD (IntAct) [PMID 28877994]; PGK1 (IntAct) [PMID 28877994]; PHB2 (IntAct) [PMID 28877994]; PHGDH (IntAct) [PMID 28877994]; PHRF1 (BioGRID) [PMID 32460013]; PICALM (IntAct) [PMID 28877994]; PIH1D1 (BioGRID) [PMID 24981860]; PIK3C2A (IntAct) [PMID 28877994]; PIN1 (BioGRID) [PMID 33961781]; PIP4K2B (IntAct/BioGRID) [PMID 32296183]; PLBD1 (IntAct) [PMID 28877994]; PLEKHA4 (BioGRID) [PMID 31091453]; PLEKHA7 (IntAct) [PMID 28877994]; PLEKHG3 (IntAct) [PMID 28877994]; PLIN3 (IntAct) [PMID 28877994].
RPRD1B interacts with PLS1 (IntAct) [PMID 28877994]; PLS3 (IntAct) [PMID 28877994]; PNN (IntAct) [PMID 28877994]; POLDIP2 (IntAct) [PMID 28877994]; POLR1A (BioGRID) [PMID 24981860]; POLR1B (BioGRID) [PMID 24981860]; POLR1C (BioGRID) [PMID 24981860]; POLR1D (BioGRID) [PMID 24981860]; POLR1E (BioGRID) [PMID 24981860]; POLR1G (BioGRID) [PMID 24981860]; POLR1H (BioGRID) [PMID 24981860]; POLR2A (IntAct/DIP/BioGRID) [PMID 22264791, 24981860, 24997600, 26186194, 28514442, 33961781]; POLR2B (IntAct/BioGRID) [PMID 24981860, 26186194, 28514442, 33961781, 35271311]; POLR2C (IntAct/BioGRID) [PMID 24981860, 26186194, 28514442, 33961781, 34079125]; POLR2D (IntAct/BioGRID) [PMID 24981860, 26186194, 28514442, 33961781]; POLR2E (IntAct/BioGRID) [PMID 24981860, 26186194, 28514442, 33961781]; POLR2F (BioGRID) [PMID 24981860, 26186194, 33961781, 35271311]; POLR2G (IntAct/BioGRID) [PMID 24981860, 26186194, 28514442, 33961781]; POLR2H (IntAct/BioGRID) [PMID 24981860]; POLR2I (IntAct/BioGRID) [PMID 24981860, 26186194, 28514442, 33961781]; POLR2J (IntAct/BioGRID) [PMID 24981860, 26186194, 28514442, 33961781]; POLR2K (BioGRID) [PMID 24981860, 35271311]; POLR2L (IntAct/BioGRID) [PMID 24981860, 26186194, 28514442, 33961781]; POLR2M (IntAct/BioGRID) [PMID 24981860, 26186194, 28514442, 33961781]; POLR3A (BioGRID) [PMID 24981860].
RPRD1B interacts with POLR3B (BioGRID) [PMID 24981860]; POLR3D (BioGRID) [PMID 24981860]; POLR3E (BioGRID) [PMID 24981860]; POLR3H (BioGRID) [PMID 24981860]; PON2 (IntAct) [PMID 28877994]; POTEE (IntAct) [PMID 28877994]; PPA1 (IntAct) [PMID 28877994]; PPIB (BioGRID) [PMID 24981860]; PPL (IntAct) [PMID 28877994]; PPME1 (IntAct/BioGRID) [PMID 22863883, 28877994]; PPP1CA (IntAct) [PMID 28877994]; PPP1CB (IntAct) [PMID 28877994]; PPP1CC (BioGRID) [PMID 30344098]; PPP1R12A (IntAct/BioGRID) [PMID 22863883, 28877994]; PPP1R7 (BioGRID) [PMID 22863883]; PPP1R9B (IntAct) [PMID 28877994]; PPP2CB (IntAct) [PMID 28877994]; PPP2R1A (IntAct) [PMID 28877994]; PRKAA1 (BioGRID) [PMID 35831314]; PRKACA (IntAct) [PMID 28877994]; PRKAG1 (IntAct) [PMID 28877994]; PRKN (BioGRID) [PMID 35256949]; PRMT1 (IntAct) [PMID 28877994]; PRMT5 (IntAct) [PMID 28877994]; PROCR (IntAct) [PMID 28877994].
RPRD1B interacts with PRPSAP2 (IntAct) [PMID 28877994]; PRSS8 (IntAct) [PMID 28877994]; PSMB1 (IntAct/BioGRID) [PMID 32296183]; PSMC5 (IntAct) [PMID 28877994]; PSMC6 (IntAct) [PMID 28877994]; PSMD11 (IntAct) [PMID 28877994]; PSMD13 (IntAct) [PMID 28877994]; PSMD6 (IntAct) [PMID 28877994]; PSMD7 (IntAct) [PMID 28877994]; PTBP1 (IntAct) [PMID 28877994]; PTGES3L-AARSD1 (BioGRID) [PMID 22863883]; PTMS (BioGRID) [PMID 24981860]; PURA (IntAct) [PMID 28877994]; QARS1 (IntAct) [PMID 28877994]; QPRT (IntAct) [PMID 28877994]; RAE1 (IntAct) [PMID 28877994]; RAI14 (IntAct) [PMID 28877994]; RALBP1 (IntAct) [PMID 28877994]; RALY (IntAct) [PMID 28877994]; RAN (BioGRID) [PMID 34133714]; RANGAP1 (BioGRID) [PMID 22863883]; RARS1 (IntAct) [PMID 28877994]; RASSF3 (IntAct/BioGRID) [PMID 32296183]; RB1 (IntAct/BioGRID) [PMID 26496610]; RBBP5 (IntAct) [PMID 28877994].
RPRD1B interacts with RBCK1 (HPRD) [PMID 16189514]; RBM4 (IntAct) [PMID 28877994]; RCN1 (IntAct) [PMID 28877994]; RDX (IntAct) [PMID 28877994]; RECQL4 (BioGRID) [PMID 29229926]; RECQL5 (IntAct/BioGRID) [PMID 24981860, 26186194, 28514442, 33961781]; REPS1 (IntAct) [PMID 28877994]; RFC4 (IntAct) [PMID 28877994]; RNF168 (IntAct/BioGRID) [PMID 26496610]; RNH1 (IntAct) [PMID 28877994]; RNMT (BioGRID) [PMID 35831314]; RP2 (IntAct) [PMID 28877994]; RPA1 (BioGRID) [PMID 22863883, 24332808]; RPA2 (BioGRID) [PMID 24332808]; RPA3 (BioGRID) [PMID 24332808]; RPAP2 (IntAct/DIP/BioGRID) [PMID 24981860, 24997600, 26186194, 28514442, 33961781, 35831314]; RPAP3 (BioGRID) [PMID 24981860, 33961781]; RPL35A (BioGRID) [PMID 33961781]; RPL4 (IntAct) [PMID 28877994]; RPL5 (IntAct) [PMID 28877994]; RPL6 (IntAct) [PMID 28877994]; RPLP0 (IntAct) [PMID 28877994]; RPN1 (IntAct) [PMID 28877994]; RPRD1A (IntAct/DIP/BioGRID) [PMID 24981860, 24997600, 26186194, 28514442, 32296183, 33961781 and 1 more]; RPRD2 (IntAct/BioGRID) [PMID 24981860, 26186194, 28514442, 33961781, 35831314].
RPRD1B interacts with RPSA (IntAct) [PMID 28877994]; RRBP1 (IntAct) [PMID 28877994]; RSPRY1 (IntAct) [PMID 28877994]; RTF2 (IntAct) [PMID 28877994]; S100A2 (BioGRID) [PMID 33961781]; SAE1 (BioGRID) [PMID 22863883]; SAFB (IntAct) [PMID 28877994]; SCAF1 (IntAct/BioGRID) [PMID 24981860]; SCAF4 (BioGRID) [PMID 24981860]; SCRIB (IntAct) [PMID 24550280]; SDC4 (IntAct) [PMID 28877994]; SEC13 (IntAct) [PMID 28877994]; SEC23A (IntAct) [PMID 28877994]; SEC23B (IntAct) [PMID 28877994]; SEC24C (IntAct) [PMID 28877994]; SEH1L (IntAct) [PMID 28877994]; SEMA7A (IntAct) [PMID 28877994]; SEPHS1 (IntAct) [PMID 28877994]; SEPTIN2 (IntAct) [PMID 28877994]; SEPTIN7 (IntAct) [PMID 28877994]; SERBP1 (BioGRID) [PMID 33961781]; SERPINB1 (IntAct) [PMID 28877994]; SERPINH1 (IntAct) [PMID 28877994]; SET (IntAct) [PMID 28877994]; SETD1A (IntAct) [PMID 28877994].
RPRD1B interacts with SF1 (IntAct) [PMID 28877994]; SFPQ (IntAct) [PMID 28877994]; SGF29 (IntAct) [PMID 28877994]; SGTA (IntAct) [PMID 28877994]; SH3GL1 (IntAct) [PMID 28877994]; SH3KBP1 (IntAct) [PMID 28877994]; SHKBP1 (IntAct) [PMID 28877994]; SIPA1L3 (IntAct) [PMID 28877994]; SIRT6 (BioGRID) [PMID 34244565]; SLBP (IntAct) [PMID 28877994]; SLC25A41 (IntAct/BioGRID) [PMID 26186194, 28514442]; SLC2A1 (IntAct) [PMID 28877994]; SLC2A3 (IntAct) [PMID 28877994]; SLC3A2 (IntAct) [PMID 28877994]; SMN1 (IntAct) [PMID 28877994]; SMN2 (IntAct) [PMID 28877994]; SMPDL3B (IntAct) [PMID 28877994]; SMTN (IntAct) [PMID 28877994]; SNRNP27 (IntAct/BioGRID) [PMID 28514442, 33961781]; SNRNP70 (IntAct) [PMID 28877994]; SNRPA (BioGRID) [PMID 35271311]; SNRPB (BioGRID) [PMID 35271311]; SNRPC (BioGRID) [PMID 35271311]; SNRPF (BioGRID) [PMID 35271311]; SNW1 (IntAct) [PMID 28877994].
RPRD1B interacts with SNX9 (IntAct) [PMID 28877994]; SOD1 (BioGRID) [PMID 24981860]; SORBS1 (IntAct) [PMID 28877994]; SORBS2 (IntAct) [PMID 28877994]; SORBS3 (IntAct) [PMID 28877994]; SORD (IntAct) [PMID 28877994]; SPECC1 (IntAct) [PMID 28877994]; SPECC1L (IntAct) [PMID 28877994]; SPG21 (IntAct/BioGRID) [PMID 32296183]; SPINT1 (IntAct) [PMID 28877994]; SPTAN1 (IntAct) [PMID 28877994]; SPTBN1 (IntAct) [PMID 28877994]; SQSTM1 (IntAct) [PMID 28877994]; SRC (IntAct) [PMID 28877994]; SRM (BioGRID) [PMID 26344197]; SRRM2 (IntAct) [PMID 28877994]; SRRT (IntAct) [PMID 28877994]; SSB (IntAct) [PMID 28877994]; SSR1 (IntAct) [PMID 28877994]; SSRP1 (BioGRID) [PMID 35271311]; ST6GALNAC6 (BioGRID) [PMID 36171622]; STARD10 (IntAct) [PMID 28877994]; STAT3 (BioGRID) [PMID 33531691]; STAT5B (BioGRID) [PMID 22863883]; STEEP1 (IntAct/BioGRID) [PMID 32296183].
RPRD1B interacts with STMN1 (BioGRID) [PMID 24981860]; STOML2 (IntAct) [PMID 28877994]; STON2 (IntAct) [PMID 28877994]; STRAP (IntAct/BioGRID) [PMID 28514442, 28877994, 33961781]; STUB1 (IntAct) [PMID 28877994]; STX3 (IntAct) [PMID 28877994]; SUGP1 (IntAct) [PMID 28877994]; SUGT1 (IntAct) [PMID 28877994]; SUMO2 (BioGRID) [PMID 24981860]; SUPT5H (IntAct/BioGRID) [PMID 26496610, 29395067, 35271311]; SUPT6H (IntAct/BioGRID) [PMID 26186194, 28514442, 33961781]; SURF2 (BioGRID) [PMID 22863883]; SYMPK (BioGRID) [PMID 29395067]; SYNCRIP (IntAct) [PMID 28877994]; SYNJ1 (IntAct) [PMID 28877994]; SYNPO (IntAct) [PMID 28877994]; SYT6 (BioGRID) [PMID 33961781]; TALDO1 (IntAct) [PMID 28877994]; TARDBP (IntAct) [PMID 28877994]; TBC1D2 (IntAct) [PMID 28877994]; TBC1D4 (IntAct) [PMID 28877994]; TBL1XR1 (IntAct) [PMID 28877994]; TBL2 (IntAct) [PMID 28877994]; TCEA1 (IntAct) [PMID 28877994]; TCOF1 (IntAct) [PMID 28877994].
RPRD1B interacts with TERF2 (IntAct/BioGRID) [PMID 21044950]; TERF2IP (BioGRID) [PMID 34079125]; TES (BioGRID) [PMID 22863883]; TFG (IntAct) [PMID 28877994]; TFRC (IntAct) [PMID 28877994]; THG1L (IntAct) [PMID 28877994]; THOC6 (IntAct) [PMID 28877994]; TIMM50 (IntAct) [PMID 28877994]; TIPARP (BioGRID) [PMID 35439318]; TJP1 (IntAct) [PMID 28877994]; TJP2 (IntAct) [PMID 28877994]; TJP3 (IntAct) [PMID 28877994]; TMEM43 (IntAct) [PMID 28877994]; TMOD1 (IntAct) [PMID 28877994]; TMOD3 (IntAct) [PMID 28877994]; TMPO (IntAct) [PMID 28877994]; TNKS1BP1 (IntAct) [PMID 28877994]; TNPO2 (IntAct/BioGRID) [PMID 32296183]; TNRC6A (IntAct) [PMID 28877994]; TNRC6B (IntAct) [PMID 28877994]; TOM1 (IntAct) [PMID 28877994]; TOM1L1 (BioGRID) [PMID 22863883]; TOMM40 (IntAct) [PMID 28877994]; TOP1 (BioGRID) [PMID 35271311]; TP53RK (BioGRID) [PMID 22863883].
RPRD1B interacts with TPD52 (BioGRID) [PMID 35831314]; TPM1 (IntAct) [PMID 28877994]; TRIM24 (IntAct/BioGRID) [PMID 24981860]; TRIM25 (BioGRID) [PMID 29117863, 36171622]; TRIM28 (IntAct) [PMID 28877994]; TRIM67 (BioGRID) [PMID 36215168]; TRIOBP (IntAct) [PMID 28877994]; TTLL12 (BioGRID) [PMID 22863883]; TUBA1B (IntAct) [PMID 28877994]; TUBGCP4 (BioGRID) [PMID 16189514]; TUFM (IntAct) [PMID 28877994]; TWF1 (IntAct) [PMID 28877994]; TWF2 (IntAct) [PMID 28877994]; UACA (IntAct) [PMID 28877994]; UBB (IntAct) [PMID 28877994]; UBE2I (BioGRID) [PMID 32296183, 34133714]; UBXN1 (IntAct) [PMID 28877994]; UNC45A (IntAct) [PMID 28877994]; URI1 (BioGRID) [PMID 24981860, 27780869]; USP47 (IntAct/BioGRID) [PMID 28514442, 33961781]; USP5 (IntAct) [PMID 28877994]; USP7 (IntAct) [PMID 28877994]; UXT (BioGRID) [PMID 24981860]; VAX1 (IntAct/BioGRID) [PMID 32296183]; VCL (IntAct) [PMID 28877994].
RPRD1B interacts with VCP (IntAct) [PMID 28877994]; VIL1 (IntAct) [PMID 28877994]; VPS26A (IntAct) [PMID 28877994]; VPS37B (IntAct) [PMID 28877994]; VPS37C (IntAct/BioGRID) [PMID 32296183]; VTA1 (IntAct) [PMID 28877994]; WDR1 (IntAct) [PMID 28877994]; WDR18 (IntAct) [PMID 28877994]; WDR5 (IntAct) [PMID 28877994]; WDR76 (BioGRID) [PMID 27248496]; WDR77 (IntAct) [PMID 28877994]; WDR82 (IntAct) [PMID 28877994]; WEE2-AS1 (BioGRID) [PMID 36168628]; WIF1 (BioGRID) [PMID 33961781]; WWOX (BioGRID) [PMID 24550385]; WWP2 (BioGRID) [PMID 33961781]; XRCC1 (IntAct) [PMID 28877994]; XRCC5 (IntAct) [PMID 28877994]; XRCC6 (IntAct) [PMID 28877994]; XRN1 (IntAct) [PMID 28877994]; XRN2 (IntAct/BioGRID) [PMID 28877994, 35831314]; YAP1 (IntAct) [PMID 28877994]; YBX1 (IntAct) [PMID 28877994]; YES1 (IntAct) [PMID 28877994]; YWHAE (IntAct) [PMID 28877994].
RPRD1B interacts with ZBED1 (IntAct) [PMID 28877994]; ZCCHC3 (IntAct) [PMID 28877994]; ZNF703 (IntAct) [PMID 28877994]; ZPR1 (BioGRID) [PMID 22863883]; ZRANB1 (BioGRID) [PMID 35944360].